SUP-B15
Homo sapiens, Harmonizome dataset Klijn et al., Nat. Biotechnol., 2015 Cell Line Gene Mutation Profiles

disease: acute lymphoblastic leukemia (Cell Line Ontology, CLO_0009161)

Set type: cell line
Association: gene-cell line associations by mutation of gene in cell line
Measurement: single nucleotide polymorphism by microarray

Genes (58):
- ACAD10 (acyl-CoA dehydrogenase family member 10)
- ALDOA (aldolase, fructose-bisphosphate A)
- BRD9 (bromodomain containing 9)
- CEP164 (centrosomal protein 164)
- CEP89 (centrosomal protein 89)
- CHAMP1 (chromosome alignment maintaining phosphoprotein 1)
- CMTR1 (cap methyltransferase 1)
- CROT (carnitine O-octanoyltransferase)
- CRTAP (cartilage associated protein)
- CTR9 (CTR9 component of Paf1/RNA polymerase II complex)
- DDX23 (DEAD-box helicase 23)
- DNAJB5 (DnaJ heat shock protein family (Hsp40) member B5)
- EPN1 (epsin 1)
- EXT2 (exostosin glycosyltransferase 2)
- FADS1 (fatty acid desaturase 1)
- FBXO7 (F-box protein 7)
- FRYL (FRY like transcription coactivator)
- GATAD2B (GATA zinc finger domain containing 2B)
- GIGYF2 (GRB10 interacting GYF protein 2)
- HLA-DRB4 (major histocompatibility complex, class II, DR beta 4)
- HTRA2 (HtrA serine peptidase 2)
- IGF2R (insulin like growth factor 2 receptor)
- INPP4B (inositol polyphosphate-4-phosphatase type II B)
- KDM5C (lysine demethylase 5C)
- KMT2D (lysine methyltransferase 2D)
- LARP1 (La ribonucleoprotein 1, translational regulator)
- LRFN3 (leucine rich repeat and fibronectin type III domain containing 3)
- MCF2L (MCF.2 cell line derived transforming sequence like)
- MTMR2 (myotubularin related protein 2)
- MTUS1 (microtubule associated scaffold protein 1)
- NIPBL (NIPBL cohesin loading factor)
- NKTR (natural killer cell triggering receptor)
- NLRP1 (NLR family pyrin domain containing 1)
- NPRL3 (NPR3 like, GATOR1 complex subunit)
- NR1H3 (nuclear receptor subfamily 1 group H member 3)
- PDCD6IP (programmed cell death 6 interacting protein)
- PDS5B (PDS5 cohesin associated factor B)
- PRICKLE3 (prickle planar cell polarity protein 3)
- PRKD3 (protein kinase D3)
- PTPRF (protein tyrosine phosphatase receptor type F)
- RNF215 (ring finger protein 215)
- S100A13 (S100 calcium binding protein A13)
- SEL1L (SEL1L adaptor subunit of SYVN1 ubiquitin ligase)
- SIK3 (SIK family kinase 3)
- SNAP29 (synaptosome associated protein 29)
- SPAG5 (sperm associated antigen 5)
- THUMPD3 (THUMP domain 3 tRNA guanosine methyltransferase)
- TMCC1 (transmembrane and coiled-coil domain family 1)
- TRAPPC10 (trafficking protein particle complex subunit 10)
- TSC22D2 (TSC22 domain family member 2)
- TTI2 (TELO2 interacting protein 2)
- UBAP1 (ubiquitin associated protein 1)
- URB2 (URB2 ribosome biogenesis homolog)
- USP30 (ubiquitin specific peptidase 30)
- USP34 (ubiquitin specific peptidase 34)
- VPS36 (vacuolar protein sorting 36 homolog)
- ZNF345 (zinc finger protein 345)
- ZNF614 (zinc finger protein 614)
